Organism: Homo sapiens
Source: miEAA, miRWalk GO mature

microRNAs (8):
- hsa-miR-122-5p
- hsa-miR-124-3p
- hsa-miR-148a-3p
- hsa-miR-16-5p
- hsa-miR-26b-5p
- hsa-miR-335-5p
- hsa-miR-454-3p
- hsa-miR-92b-3p

microRNA set: GO0006004 fucose metabolic process
